Disease: pycnodysostosis
Species: Mus musculus
Database: Rat Genome Database disease ontology annotations
Description: An osteochondrodysplasia that has material basis in a mutation in the CTSK gene which results in dwarfism, brittle bones, osteopetrosis, shortening of the distal phalanges.
Identifier: DOID:0080038
Synonyms: CTSK-RELATED DISORDERS; PKND; PYCD; pycnodysostoses; pyknodysostoses; pyknodysostosis
Parent terms: is a autosomal recessive disease; is a osteochondrodysplasia; is a lysosomal storage disease
Evidence codes: IMP mutant phenotype; ISO sequence orthology

Genes annotated directly (2):
- Ctsk (cathepsin K): IMP PMID:10469835; ISO from OMIM; ISO from ClinVar PMID:10074491; 1 more
- Igf1 (insulin-like growth factor 1): ISO PMID:11474477
